Relations of Homo sapiens FSTL1 in curated interaction databases, through Pathway Commons

FSTL1 interacts with A2ML1 (BioGRID) [PMID 33961781]; ACVR2B (IntAct) [PMID 20860622]; ADAM33 (IntAct/BioGRID) [PMID 28514442]; ADGRG5 (IntAct/BioGRID) [PMID 28514442, 33961781]; AGRN (BioGRID) [PMID 29872149]; APPBP2 (IntAct/BioGRID) [PMID 19060904, 25416956, 32296183]; BMP2 (IntAct) [PMID 20860622]; BMP4 (IntAct) [PMID 20860622]; BMPR1A (IntAct) [PMID 20860622]; CALML3 (BioGRID) [PMID 33961781]; CALML5 (BioGRID) [PMID 33961781]; CD14 (IntAct) [PMID 20860622, 22265692]; CHST8 (IntAct/BioGRID) [PMID 28514442]; COL12A1 (BioGRID) [PMID 33961781]; COL14A1 (BioGRID) [PMID 33961781]; CRK (IntAct/BioGRID) [PMID 25814554]; CRYAB (BioGRID) [PMID 33961781]; CST6 (BioGRID) [PMID 33961781]; CUL3 (BioGRID) [PMID 35563538]; DEFA1 (IntAct/BioGRID) [PMID 28514442]; DEFA1B (IntAct/BioGRID) [PMID 28514442]; DEFB121 (IntAct/BioGRID) [PMID 28514442]; DIP2A (IntAct) [PMID 20860622]; DNASE2B (IntAct/BioGRID) [PMID 26186194, 28514442]; DSG3 (BioGRID) [PMID 33961781].
FSTL1 interacts with DSG4 (BioGRID) [PMID 33961781]; FAM210B (BioGRID) [PMID 33961781]; FBXL14 (IntAct/BioGRID) [PMID 28514442]; FBXO6 (IntAct/BioGRID) [PMID 28514442]; FST (IntAct) [PMID 20860622]; GPC1 (IntAct) [PMID 20860622]; HEPHL1 (BioGRID) [PMID 33961781]; HLA-DPA1 (BioGRID) [PMID 33961781]; HLA-DPB1 (BioGRID) [PMID 33961781]; IL12A (IntAct/BioGRID) [PMID 28514442, 33961781]; IL31 (BioGRID) [PMID 33961781]; INHBA (IntAct) [PMID 20860622]; INSIG1 (BioGRID) [PMID 32322062]; INSL6 (IntAct/BioGRID) [PMID 28514442]; IVL (BioGRID) [PMID 33961781]; LCN2 (BioGRID) [PMID 33961781]; LLCFC1 (BioGRID) [PMID 33961781]; LRRC15 (BioGRID) [PMID 33961781]; LRRC4C (IntAct/BioGRID) [PMID 28514442]; LYZL2 (IntAct/BioGRID) [PMID 28514442]; MTNR1A (IntAct/BioGRID) [PMID 26514267]; MTNR1B (IntAct/BioGRID) [PMID 26514267]; NDUFAF6 (BioGRID) [PMID 33961781]; PKP1 (BioGRID) [PMID 33961781]; POF1B (BioGRID) [PMID 33961781].
FSTL1 interacts with PRELP (IntAct/BioGRID) [PMID 28514442]; PRG3 (IntAct/BioGRID) [PMID 28514442]; RXFP1 (BioGRID) [PMID 33961781]; S100A7 (BioGRID) [PMID 33961781]; SCGB1D2 (IntAct/BioGRID) [PMID 28514442]; SCGB2A2 (IntAct/BioGRID) [PMID 28514442]; SELENBP1 (BioGRID) [PMID 33961781]; SERPINA3 (BioGRID) [PMID 33961781]; SERPINB13 (BioGRID) [PMID 33961781]; SGCA (IntAct/BioGRID) [PMID 23414517, 26186194, 28514442]; SGTA (IntAct/BioGRID) [PMID 32296183]; SPINK5 (BioGRID) [PMID 33961781]; SPRED1 (IntAct) [PMID 32814053]; TGFB1 (IntAct) [PMID 20860622]; TGFBR2 (IntAct) [PMID 20860622]; TGOLN2 (BioGRID) [PMID 35696571]; TM2D3 (IntAct/BioGRID) [PMID 28514442]; TSNAX (BioGRID) [PMID 33961781]; TTN (IntAct) [PMID 20860622]; USP48 (BioGRID) [PMID 36607699]; VSIG8 (BioGRID) [PMID 33961781]; WNT10B (IntAct/BioGRID) [PMID 26186194, 28514442]; WNT4 (IntAct/BioGRID) [PMID 28514442]; WNT5A (IntAct/BioGRID) [PMID 28514442]; WNT7A (IntAct/BioGRID) [PMID 28514442].
FSTL1 interacts with XCL1 (IntAct/BioGRID) [PMID 28514442]; ZPBP2 (IntAct/BioGRID) [PMID 28514442].